# Cnih

Organism: Mus musculus
Source: miEAA, miRTarBase mature

microRNAs (2):
mmu-miR-19b-3p mmu-let-7b-5p
